bronchiectasis 2
Rattus norvegicus, Alliance of Genome Resources disease annotations

A bronchiectasis that has material basis in mutation in the gene encoding the alpha subunit of the epithelial sodium channel.

Identifier: DOID:0080527
Synonyms: BESC2; Bronchiectasis with or without Elevated Sweat Chloride 2; IDIOPATHIC BRONCHIECTASIS
Parent terms: is a autosomal dominant disease; is a bronchiectasis
Evidence codes: IEA electronic annotation

Associated genes (1):
- Scnn1a (sodium channel epithelial 1 subunit alpha): implicated via orthology, IEA based on SCNN1A (Hsa)
